2-oxoglutarate metabolic process
Caenorhabditis elegans, Gene Ontology annotations

The chemical reactions and pathways involving oxoglutarate, the dianion of 2-oxoglutaric acid. It is a key constituent of the TCA cycle and a key intermediate in amino-acid metabolism.

Identifier: GO:0006103
Synonyms: 2-ketoglutarate metabolic process; 2-ketoglutarate metabolism; 2-oxoglutarate metabolism; alpha-ketoglutarate metabolic process; alpha-ketoglutarate metabolism; alpha-oxoglutarate metabolic process
Parent terms: is a dicarboxylic acid metabolic process
Aspect: biological process
Evidence codes: IBA biological aspect of ancestor; IEA electronic annotation; ISS sequence or structural similarity

Genes annotated directly (3):
- got-1.2 (Aspartate aminotransferase, cytoplasmic): involved in, ISS
- oxy-5 (uncharacterized protein): involved in, IEA; IBA
- dld-1 (Dihydrolipoyl dehydrogenase, mitochondrial): involved in, IBA
